Organism: Mus musculus
Source: Enrichr library MGI Mammalian Phenotype Level 4 2024
Set type: genes associated with a phenotype
Resource: http://www.informatics.jax.org/

Genes (29):
- Dynll1 (dynein light chain LC8-type 1)
- Ltbp1 (latent transforming growth factor beta binding protein 1)
- Tfap2a (transcription factor AP-2, alpha)
- Tbx1 (T-box 1)
- Tgfb2 (transforming growth factor, beta 2)
- Ndst1 (N-deacetylase/N-sulfotransferase (heparan glucosaminyl) 1)
- Gata3 (GATA binding protein 3)
- Tmem67 (transmembrane protein 67)
- Atmin (ATM interactor)
- Dnah5 (dynein, axonemal, heavy chain 5)
- Crkl (Crk like proto-oncogene, adaptor protein)
- Ripply3 (ripply transcriptional repressor 3)
- Ccdc39 (coiled-coil domain containing 39)
- Dnah11 (dynein, axonemal, heavy chain 11)
- Foxc1 (forkhead box C1)
- Mecom (MDS1 and EVI1 complex locus)
- Nprl3 (nitrogen permease regulator-like 3)
- Drc1 (dynein regulatory complex subunit 1)
- Cited2 (Cbp/p300-interacting transactivator, with Glu/Asp-rich carboxy-terminal domain, 2)
- Mrtfb (myocardin related transcription factor B)
- Matr3 (matrin 3)
- Ece1 (endothelin converting enzyme 1)
- Pax9 (paired box 9)
- Bmpr2 (bone morphogenetic protein receptor type 2)
- Kif7 (kinesin family member 7)
- Flna (filamin, alpha)
- Zic3 (zinc finger protein of the cerebellum 3)
- Sema3c (sema domain, immunoglobulin domain (Ig), short basic domain, secreted, (semaphorin) 3C)
- Lama5 (laminin, alpha 5)

Gene set: Interrupted Aortic Arch MP:0004157
